iModulon: component 15 iModulon
Species: Staphylococcus aureus USA300
Database: iModulonDB, dataset staph_precise
Function: Purine Metabolism
Category: Amino Acid and Nucleotide Metabolism
Overlap with the known regulon: precision 86%, recall 86%
Method: independent component analysis of an RNA expression compendium

Member genes:
- purA (USA300HOU_RS00085): adenylosuccinate synthetase [Nucleotide transport and metabolism]
- purE (USA300HOU_RS05300): 5-(carboxyamino)imidazole ribonucleotide mutase [Nucleotide transport and metabolism]
- purK (USA300HOU_RS05305): 5-(carboxyamino)imidazole ribonucleotide synthase [Nucleotide transport and metabolism]
- purC (USA300HOU_RS05310): phosphoribosylaminoimidazolesuccinocarboxamide synthase [Nucleotide transport and metabolism]
- purS (USA300HOU_RS05315): phosphoribosylformylglycinamidine synthase [Nucleotide transport and metabolism]
- purQ (USA300HOU_RS05320): phosphoribosylformylglycinamidine synthase subunit PurQ [Nucleotide transport and metabolism]
- purL (USA300HOU_RS05325): phosphoribosylformylglycinamidine synthase subunit PurL [Nucleotide transport and metabolism]
- purF (USA300HOU_RS05330): amidophosphoribosyltransferase [Nucleotide transport and metabolism]
- purM (USA300HOU_RS05335): phosphoribosylformylglycinamidine cyclo-ligase [Nucleotide transport and metabolism]
- purN (USA300HOU_RS05340): phosphoribosylglycinamide formyltransferase [Nucleotide transport and metabolism]
- purH (USA300HOU_RS05345): bifunctional phosphoribosylaminoimidazolecarboxamide formyltransferase/inosine monophosphate cyclohydrolase [Nucleotide transport and metabolism]
- purD (USA300HOU_RS05350): phosphoribosylamine--glycine ligase [Nucleotide transport and metabolism]
- guaC (USA300HOU_RS06800): guanosine monophosphate reductase [Nucleotide transport and metabolism]
- pbuG (USA300HOU_RS12190): NCS2 family permease [Function unknown]
